AMHR2 (anti-Mullerian hormone receptor type 2)
Homo sapiens, KEA3, mentha library

Content: binding partners from mentha

Interacting proteins (5):
CDC37, HSP90AA1, HSP90AB1, MAL, PTEN
